# KCIMOH1

Organism: Homo sapiens
Source: Harmonizome dataset DepMap CRISPR Gene Dependency
Set type: cell line
Association: gene-cell line associations by sensitivity of cell line to gene knockdown
Measurement: relative cell proliferation

cell line derived from pancreas (Cancer Cell Line Encyclopedia)

Genes (411):
FBXL7, CTNND2, ADRA1D, CBX7, SIRT6, CFAP90, GLYAT, FZD5, PRAMEF12, H1-8, ID1, LIFR, LMAN1L, EZR, AQP1, DENND4C, COL15A1, FUT6, FOXI2, ZBTB20, PCDHGA7, RXRA, ZNF384, PCDHGB7, TSHZ1,
HLA-G, SERGEF, GRXCR2, PPARG, CCDC25, TRPC7, TRIM58, ELF3, ZBED4, EXOC3L2, ADCY9, TMEM80, LYPD6B, JADE2, LRRC10B, GABRD, PEAK1, RNF212, SLC41A1, CYP4F22, LEFTY1, REL, NALCN, ADAMTS2, SYT5,
TRPV5, GALNT13, CYGB, SOX14, CMAS, RASA3, CHST13, SUOX, CRYAA, TM4SF5, ZNF134, ACBD5, KRT86, SLC7A6, ADCK5, SEMA4G, LHFPL4, ABI1, PRPH, KHDC1L, NTF3, TACC1, S100Z, HSD17B4, GABRA1,
ATP13A4, SLC6A20, TREML2, SYT2, LRRC57, FNDC10, ARHGAP23, PHLPP1, NET1, STT3B, CPN1, INA, EXOC3L4, DTNBP1, KCNE2, OSR2, C1orf159, CEP19, LRRC8D, RBP2, OTOL1, SLFN13, NACC2, IQCF6, OXCT2,
CCDC134, CHST5, TCFL5, CASP6, ITPKB, CHST6, NFKB2, PCDHB3, NR1H4, LCE3D, MOGS, PRR12, DNAH5, RNF181, EPB41L5, RAB15, GLB1L, CRTAC1, NECTIN1, LIN28A, PCDHB15, KRTAP21-2, NMBR, SMCO4, IGSF6,
TXNDC15, SLC35A2, CHRNA3, GPD1, OR2H2, FZD3, LRRC71, PLEC, GOLIM4, PHOSPHO1, UNKL, DPYS, GRK2, RAF1, WFDC12, SULT2B1, KRTAP1-4, CLIC1, AASS, ARHGAP29, GPR135, CFAP210, MATCAP1, TBX4, LAMC3,
UNC45A, SCRIB, ATP1B2, CADM4, TMEM255A, RCC2, CLPTM1, MACROH2A2, GFRA1, HOXD4, KLF3, EBPL, LRRC3, JAK1, LMF2, TPM3, TLE3, CDKL5, PCDHGB3, SLC12A7, ABCD1, OR2L5, KCNG4, OR1L3, TTC23L,
CPSF4L, LRRC3C, OR6C75, TGFB3, DEGS1, OR2L3, C1GALT1, TEDDM1, HMGXB4, PEX6, TMEM82, CCDC124, MLLT6, TRIM56, PEX1, MMRN2, PEX13, ACOX1, PRAMEF20, WFIKKN1, WASF2, KRT31, KCNG1, HOXA9, PEX10,
EPB42, FKBP8, MYO3A, PHETA2, STK17A, MTCH2, TTLL10, TPO, SDR42E1, ZBTB21, UBE2QL1, FCMR, MCTS1, MEX3B, PCDHGA10, IDH3B, ADCY8, CYFIP1, CXCL16, PTP4A2, CMTM4, C1QTNF3, CTNNB1, PXYLP1, OR2H1,
CRYBA2, HBS1L, OR5AK2, FCHO2, RNF123, MASP1, HABP2, SAMD4A, PLEKHN1, KCNH8, PLEKHG3, H4C7, TSLIG3C, EPHA10, MGAT1, UAP1, MAPK1, LRRC49, CNIH3, TTC7A, DPH6, ZIC1, FAM170B, OR2V2, CEND1,
BBS9, PEBP4, DET1, SERPINA1, FUT5, CCL23, NDEL1, TENT4B, FGF21, CYP2F1, SLC1A5, GATA5, SLC2A5, STT3A, ENC1, CCP110, ST8SIA2, LPCAT3, UBN1, JOSD2, CFAP144, C1GALT1C1, TMEM255B, ASTN1, EXOC2,
OR2S2, PSG8, DCT, LRRC41, ZNF284, STXBP1, RBM15, HOXD9, FAM234B, DCAF17, NCOA2, SLC35A1, CYS1, CEP68, UTRN, RNF41, DRD2, TRH, DPF1, NRG2, COLEC11, CLCN1, CEACAM6, RTN2, GPR155,
PXN, SHOC2, POMGNT2, KCNJ3, FKBP1B, ATP6V0E1, NOTO, LYPD3, KHDRBS1, VMA21, OBI1, MPO, TRIM62, TAS2R10, TAS2R40, ERCC6L, AP3D1, TNFRSF18, TMEM59L, COX15, USF1, CEP43, CYP2D6, TADA2B, ADAT2,
C1QL4, EFEMP2, EFNB3, CAPRIN1, SLC7A1, NCMAP, TBC1D22A, OR9G1, PADI2, HOXD13, OR4N5, ATF7, GALNT11, LRP6, USP1, POLE4, PAEP, ERCC4, IFT140, ATP10A, SNAP29, DOLK, GPRC5D, SH3TC1, AKR1B15,
PGM3, TIGIT, ATF7IP, FURIN, DYRK2, KIR3DL2, C1QL2, DIRAS2, ATP6V0E2, AASDHPPT, LRP4, NLRP12, CLDN23, HLA-C, STRA6, IFNA2, PDLIM7, SLMAP, NOTCH2, SGCA, PERP, RAD54L2, NANOS3, CEP152, MYNN,
AGPS, DCHS2, EHBP1L1, MIXL1, GABRG3, GCNT2, ANKRD52, TRAF3, RABIF, LRRN2, CHCHD3, CCDC27, SLC3A1, FNDC8, C1QTNF6, MED13, THAP12, PRSS3, TOP1MT, PRSS50, SYT14, ABR, IZUMO2, RIPOR3, DCLK3,
STOX1, MESD, MOK, RPS6KA1, P2RY1, DHODH, KRT2, CHST3, ASF1B, ALG8, ICMT

Link: https://depmap.org/portal/cell_line/ACH-001098
